Disease: X-linked deafness 7
Species: Rattus norvegicus
Database: Rat Genome Database disease ontology annotations
Description: An X-linked nonsyndromic deafness characterized by congenital, bilateral, mixed or conductive hearing loss and other ear anomalies that has material basis in homozygous or hemizygous mutation in the GPRASP2 gene on chromosome Xq22.1.
Identifier: DOID:0111738
Synonyms: DFNX7; GPRASP2-RELATED CONDITION; X-linked external auditory canal atresia-dilated internal auditory canal-facial dysmorphism syndrome
Parent terms: is a X-linked nonsyndromic deafness
Evidence codes: ISO sequence orthology

Genes annotated directly (1):
- Gprasp2 (G protein-coupled receptor associated sorting protein 2): ISO from OMIM
